Organism: Homo sapiens
Source: Harmonizome dataset CCLE Cell Line Gene Expression Profiles
Set type: cell line
Association: gene-cell line associations by differential expression of gene across cell lines
Measurement: gene expression by microarray

High expression (281):
GNGT2, MAEA, SLC25A24, SPRTN, FUBP3, ZFP82, DEK, SFTA1P, PWP1, ABCA17P, TNXB, TAF3, HSP90AA1, ZNF781, CKAP2, ZNF566, LOC100507630, MEIOC, ZNF542P, RASGEF1C, SNAPC1, DIAPH3, CORO1C, LY6K, RPL5,
CRY1, DPH3, DENND2A, PDX1, EIF4E, ZYG11A, CHORDC1, TIMM23, PHAX, FLNC, MRPS9, SCT, UBE2V2, LINC00299, UBLCP1, SNORA74A, CCL27, CTCFL, TCF24, ZNF607, ARL13B, TP53TG5, PM20D2, GTPBP4, SLC35A3,
SPATA16, DNAJC6, IL36R, LOC100506558, CIP2A, SASS6, OR2M4, PCNX4, TMEM225, TRAV8-1, NRIP2, RTCA, GRSF1, SYCP1, CATSPERZ, DAOA, TCP11, TRIM58, MPP7, SHANK1, SNX16, KIF20B, GTF2F2, MYORG, MED17,
EIF5B, PPIL4, RSPO4, RABGGTB, KANK3, MBIP, THAP1, ARL10, C6orf118, STIL, ADAMTS6, COQ7, CIMIP6, ANKRD1, PGK2, PCDH11Y, NLRP10, HPR, LOC100506271, ZNF430, OGFRL1, RBM7, TMEM65, GPR180, LOC100505978,
MOB1B, ERBIN, TEKT1, RNF145, RBM17, IL18, SLC25A47, HGC6.3, IQSEC3, TPPP2, KRT12, RPRML, HOOK3, AMOTL2, TRIM59, ACTC1, TXNDC9, FOXD1, SEH1L, DRC11, ZNF100, FAM216A, TRIM37, PATE1, NAA15,
ADK, TCAM1P, MAGEL2, SMURF2, MYL6, SPDL1, PKN2, SUN1, NUDCD2, CCNB1, MYO16, NEFH, GMNN, LRIF1, SOX30, PRPF38B, NUP153, FUT5, PLK2, LDHC, PAK1IP1, CNMD, LOC100506107, SFRP5, SUCLA2,
MYADML2, NUDCD1, FAM238C, PTGES3, CCL21, LINC00290, GBX2, CYP4F8, LOC100287576, SELENOF, PTK2, FAM241B, CUL5, WDR36, TPSG1, WFDC9, HSPB2, SYNCRIP, CHRAC1, H1-7, SUN3, RIMS2, PRB1, LOC388882, ARHGAP10,
EMC6, ALKBH8, A1BG-AS1, HEATR3, PRDM9, CKAP2L, DSPP, TMEM185B, MARCHF10, SPIN1, ABI3, BEND2, GPR37L1, GABRG3, SMNDC1, NRK, CMA1, CALML6, TEX35, TAC4, CCNYL2, EPB41L3, WARS2, CYP2W1, CARMIL3,
ANKRD13C, SLC22A6, SNORA25, PHYHIP, SLC30A7, HS3ST3A1, PZP, EEIG2, ESX1, OXTR, NUP54, TSPYL5, SLC71A1, CCDC93, GABRA5, TASOR, AFG2A, LOC100506489, KRTAP4-9, ELOC, UBE2J1, PRSS21, NAT8, NTMT1, XAGE3,
GARIN6, HSPA13, SMAD5, PPP1R14A, LOC400692, PGR, SOX1, HAO2, ZNF519, LINC02907, F13B, GAPVD1, SUGT1, RBM24, FHL2, WWTR1-AS1, PLCB4, PPAT, DEPDC1, HTR3B, RBM12, HOXD12, CNOT6, CSNK1G3, CACNG7,
SNX14, RAP1GAP2, SEPTIN10, FUOM, MAGI1-IT1, GJC1, DLGAP5, TRAV20, NOC3L, CKS2, PDHA2, MYBPC3, LINC00242, ANKRD13A, GRPEL2, KPNA2, EIF2S1, CRP, TEX13A, C10orf53, AGL, DBT, ADRB2, LOC285740, CNN3,
HCG4B, NEXN-AS1, LOC285768, SPATA25, UAP1, EXOC8

Low expression (486):
ZNF343, PDCD10, MIER2, LPCAT1, SND1, PGAP2, MRI1, ORC5, NEIL3, SLC1A6, OR8G2P, LOC100506388, IGLV2-14, LOC644794, NIT1, SPTBN5, PIGX, TMEM80, MAFG-AS1, SC5D, NIT2, MUTYH, IL20, PHKG2, RUSF1,
IFNL2, NENF, PGAP3, OLAH, KMT5C, CNDP1, GCC1, COMMD3, KCNS2, GPRIN2, ICAM4, RHCE, LOC100507277, IPO13, LOC100506929, AGA, ZNF81, FMOD, CNIH2, ARMC10, SH3GL1, GLIPR1L1, ACAP3, KICS2, MAPKAP1,
CACNG4, MLLT6, LTAP1, IDO2, SLC25A34, TRAFD1, SLC3A1, APH1A, TRMT2A, NCSTN, GLI1, LOC148696, BBC3, PRKAG1, COX6B1, KRTAP1-5, CXCR3, EIF2D, ALKBH4, METTL21A, ANXA13, RINT1, PI4KB, LOC100506827, TMEM129,
DNAJB9, VIPAS39, SPG11, TAS2R1, CTSK, FMO2, FEZ1, HCG22, GUCA2A, CCDC97, BTNL2, U2AF1L4, TCP11L2, DVL3, FASTKD2, ITPKC, PRSS53, ISG20L2, TMEM151A, POLR2J, TMEM170A, DNPEP, STAT2, C6orf15, NRBP1,
CYP21A2, ANGEL2, SIRT3, MCEE, ELMOD3, COLEC12, LRP5L, TAMALIN, SUPT6H, LINC00112, ZNF394, CNPY3, HTR1B, BCDIN3D, LINC03040, TAFAZZIN, RNF13, VSTM2L, TGFB3, ATRAID, LOC286149, FLAD1, COPA, RNF103, CRMP1,
GLB1L, TERF2IP, MAPKAPK2, C9orf163, TSC22D1-AS1, HBP1, SND1-IT1, ACTL8, ALG3, GPR135, WDR59, MYL10, CASTOR3P, GLTPD2, COQ4, TOP3B, MOGS, UNC119, TXN2, TOMM70, DDX23, CASQ2, RABEP2, XCL1, ACOT13,
SIRT7, TRIM62, NSMAF, KLK12, NPAP1, SMPD2, SLC14A2, ATG13, SIRT2, C2, SMG7, ACAA2, MON1B, KLHL17, DEFB124, B2M, SLC5A8, TATDN3, SLC22A23, GH2, TBC1D17, CRY2, NOS1AP, KRTAP2-2, TSC22D4,
PCSK4, TBCK, CD46, CSAD, ATP1B2, GTPBP2, EDEM3, CAPN9, PPP1R21, PCDHGB7, PLA2G6, SYPL2, HEXD, CCN4, RHAG, STX17, LOC100507443, ASGR2, DENND4B, XXYLT1, RHEX, LANCL1, HS3ST5, CCM2, SUPT7L,
H2AC4, SSR4, CFP, CYP11B2, UBB, SAP18, AGTR2, GAL3ST3, PRSS3, HMX1, ALG12, SLC22A31, ARFGAP2, GOLIM4, EBF3, C2orf68, PUS3, HGS, CBLB, TKFC, COX14, PPFIA3, FAM219B, DPP10, ARHGAP33,
KIAA1328, RNASE6, STK16, PROK1, USH2A, NPFFR1, FKBP8, TRAPPC11, PNPLA8, GTF3C2, MPP3, DIRAS2, PLEKHH3, ZNF408, GGA1, OGFR, METTL25B, POM121L12, PIKFYVE, TFG, PABIR3, SRF, ZRSR2, ELK1, BABAM2,
CYTL1, SLC39A2, HARBI1, SPPL2B, MANBA, DGUOK, SLC35B2, C1orf74, TRIM66, DBNL, WDR83OS, LPIN3, ADAR, ID2, ABCG8, TAB1, ATP13A1, HS3ST2, FKRP, ATMIN, MPHOSPH8, TNFSF4, DUS4L, ANGEL1, FPR3,
ZNF787, CR2, IDH1, LOC100506526, RPS20, FBXL14, PIGO, OR2C1, NR4A2, SNHG11, TPP1, CLK2, VWA7, LPXN, WDPCP, MLYCD, TAS2R7, SMPD1, SRGAP2, SDF4, TMEM132C, TPGS1, ZNF79, FYRD1, NMRAL2P,
CD200, JTB, GPR101, GTF2H5, SPHKAP, PRRT2, SLC9A7, BPI, IRF3, LCE2B, PAFAH2, GRIK3, ATXN7L3, NAV2-AS4, KDM4A, POLDIP2, PTPA, ZFPL1, OLIG3, GOSR1, APOBEC3D, DDOST, FASTKD4, NEK8, ADAT1,
PALMD, PEX7, FAM120AOS, LOC100506374, TTC31, OTX1, CCL17, COPS7A, ENGASE, ASPSCR1, FLNB-AS1, PPP1R1B, TRAPPC3, ZNF862, LOC338963, ERG28, STYXL1, PER2, SAP25, MPV17, FBXL4, LOC100507670, TMBIM4, SSR2, LOC100131564,
PTCRA, CLCA3P, MEGF8, PSMD4, OGDH, PIGF, CREB1, PEX19, CSNK1D, GON4L, FLVCR1-DT, PRIMPOL, GABRB2, KCTD18, ATP13A5, PRPF40A, DMGDH, NEU3, CLEC1A, ATP9B, WDR5B, CBFA2T2, B3GALT4, KLK10, PEX11B,
GLG1, AUP1, STX6, SORCS1, TOR3A, OTOR, BRSK1, VMA22, RNF113A, CDK15, MBTPS1, PLPP4, TBC1D8, RFNG, VPS33B, TMC2, CSNK1G2-AS1, RNF40, URGCP, GLP2R, DNASE2, PDZRN4, ARVCF, RBCK1, TMEM86B,
DMWD, KLHL12, GCM2, PI16, NFKBID, SZT2, ZNF446, SIPA1L1, RHBDD2, LINC00324, MLXIPL, SYPL1, ST6GALNAC5, ATP6V1F, GLIS3-AS1, JMJD4, HMGA1P4, NXPH3, RRN3P2, AMIGO3, LCNL1, HILPDA, BCO1, UNC13C, PDE7B,
PLN, MIA3, ZNF479, LOC643072, KLHL22, FNDC5, FZD10, LOC100505710, PHKA2, TATDN2, STX10, PSKH1, CRTAC1, MAP3K9, STPG3, KCNE4, RNF208, ZNF70, LVRN, SLC25A6, ST8SIA2, VMA12, NAIF1, P2RY4, BAAT,
ATXN7L3B, INTS7, GFRA2, CRYL1, MUC15, LOC401320, MRPS33, LRRC25, RCOR3, TSR2, GATD3, CLK3, SERPINB3, SLC61A1, TSHZ1, ADAM15, NPIPB15, PRG3, BPNT2, TOP3A, CCNL2, SSC4D, PTPRC, GJB4, TEPSIN,
TRAV6, LINC00163, RRAGB, GJB5, CLDN15, CYP4F2, RNPEP, NKIRAS2, CMTM2, MRPL57, DPM2

Set: OVCAR8
